Set: increased circulating potassium level
Species: Mus musculus (genes given as human orthologs)
Database: Harmonizome dataset MPO Gene-Phenotype Associations
Description: greater than the normal concentration in the blood of this alkaline metallic element, the most abundant intracellular ion; anomalies in the extracellular (circulating) concentration have important implications for the function of excitable tissues, such as nerve and muscle (Mammalian Phenotype Ontology, MP_0005627)
Link: http://www.informatics.jax.org/searches/Phat.cgi?id=MP:0005627
Set type: phenotype
Association: gene-phenotype associations from phenotyping studies of knockout mice
Measurement: association by various assays depending on phenotype

Genes (25):
MYBPC3, CYFIP2, AR, FXYD4, WWOX, PDE6B, RYR1, MC2R, NR3C2, PIK3C2A, REN, WNK4, BABAM2, TXNIP, NEDD4L, SCNN1G, UMOD, ARRB2, CLN3, ZBTB20, FPGS, POU3F3, SCNN1B, CYP11B1, SECISBP2
